Set: zolpidem
Species: Homo sapiens
Database: Harmonizome dataset CTD Gene-Chemical Interactions
Description: An imidazo[1,2-a]pyridine compound having a 4-tolyl group at the 2-position, an N,N-dimethylcarbamoylmethyl group at the 3-position and a methyl substituent at the 6-position. (Chemical Entities of Biological Interest Ontology, CHEBI_10125)
Link: http://ctdbase.org/detail.go?type=chem&acc=C049109
Set type: chemical
Association: gene-chemical associations by manual literature curation
Measurement: association by literature curation

Genes (10):
- MECP2 (methyl-CpG binding protein 2)
- BDNF (brain derived neurotrophic factor)
- GABRB3 (gamma-aminobutyric acid type A receptor subunit beta3)
- GABRG2 (gamma-aminobutyric acid type A receptor subunit gamma2)
- CREB1 (cAMP responsive element binding protein 1)
- SSTR2 (somatostatin receptor 2)
- GABRA1 (gamma-aminobutyric acid type A receptor subunit alpha1)
- GABRB2 (gamma-aminobutyric acid type A receptor subunit beta2)
- SLC22A2 (solute carrier family 22 member 2)
- CYP3A4 (cytochrome P450 family 3 subfamily A member 4)
